# adenosine 5'-monophosphoramidase activity

Organism: Mus musculus
Source: Gene Ontology annotations
Aspect: molecular function
Evidence codes: IEA electronic annotation; ISO sequence orthology; ISS sequence or structural similarity

Catalysis of the reaction: adenosine 5'-monophosphoramidate + H2O = AMP + NH4+. Other substrates include AMP-morpholidate, AMP-N-alanine methyl ester and AMP-alpha-acetyl lysine methyl ester.

Genes annotated directly: enables, ISS; IEA; ISO (4):
Fhit, Hint1, Hint2, Hint3

Identifier: GO:0043530
Synonyms: adenosine 5' monophosphoramidase activity; adenosine 5'-monophosphoramidate hydrolase activity
Parent terms: is a hydrolase activity, acting on carbon-nitrogen (but not peptide) bonds, in linear amides
